Organism: Danio rerio
Source: FishEnrichr library GO Biological Process GeneRIF Predicted zscore
Set type: genes predicted for the term from their co-expression with genes already linked to it

Genes (92):
- stab2 (stabilin 2)
- wt1b (WT1 transcription factor b)
- sox19a (SRY-box transcription factor 19a)
- vrtn (vertebrae development associated)
- tcf21 (transcription factor 21)
- rap1b (RAP1B, member of RAS oncogene family)
- brd2a (bromodomain containing 2a)
- gli2a (GLI family zinc finger 2a)
- dpt (dermatopontin)
- fermt2 (FERM domain containing kindlin 2)
- ehd1b (EH domain containing 1b)
- clu (clusterin)
- mych (myelocytomatosis oncogene homolog)
- ccnd1 (cyclin D1)
- il4r.1 (interleukin 4 receptor, tandem duplicate 1)
- plod1a (procollagen-lysine, 2-oxoglutarate 5-dioxygenase 1a)
- ndr1 (nodal-related 1)
- amotl2a (angiomotin like 2a)
- crispld2 (cysteine rich secretory protein LCCL domain containing 2)
- nipblb (NIPBL cohesin loading factor b)
- flt1 (fms related receptor tyrosine kinase 1)
- shha (sonic hedgehog signaling molecule a)
- boc (BOC cell adhesion associated, oncogene regulated)
- spry4 (sprouty homolog 4 (Drosophila))
- acvrl1 (activin A receptor like type 1)
- pdgfrb (platelet-derived growth factor receptor, beta polypeptide)
- ccdc80 (coiled-coil domain containing 80)
- sdc2 (syndecan 2)
- wls (Wnt ligand secretion mediator)
- jdp2b (Jun dimerization protein 2b)
- vox (ventral homeobox)
- shhb (sonic hedgehog signaling molecule b)
- id1 (inhibitor of DNA binding 1, HLH protein)
- ihhb (Indian hedgehog signaling molecule b)
- dkc1 (dyskerin pseudouridine synthase 1)
- hey2 (hes related family bHLH transcription factor with YRPW motif 2)
- usp18 (ubiquitin specific peptidase 18)
- msna (moesin a)
- sox7 (SRY-box transcription factor 7)
- bmp4 (bone morphogenetic protein 4)
- eng (endoglin)
- serpine1 (serpin peptidase inhibitor, clade E (nexin, plasminogen activator inhibitor type 1), member 1)
- ltbp3 (latent transforming growth factor beta binding protein 3)
- rasl11b (RAS-like, family 11, member B)
- ntn1a (netrin 1a)
- crip2 (cysteine rich protein 2)
- cdh5 (cadherin 5)
- hmox1a (heme oxygenase 1a)
- slit3 (slit homolog 3 (Drosophila))
- sparc (secreted protein, acidic, cysteine-rich (osteonectin))
- egr1 (early growth response 1)
- foxc1b (forkhead box C1b)
- usb1 (U6 snRNA biogenesis 1)
- klf4 (KLF transcription factor 4)
- vegfd (vascular endothelial growth factor D)
- egfl7 (EGF like domain multiple 7)
- dll4 (delta like canonical Notch ligand 4)
- bmp3 (bone morphogenetic protein 3)
- itga5 (integrin subunit alpha 5)
- tie1 (tyrosine kinase with immunoglobulin-like and EGF-like domains 1)
- socs3a (suppressor of cytokine signaling 3a)
- kank3 (KN motif and ankyrin repeat domains 3)
- aqp1a.1 (aquaporin 1 (Colton blood group) a, tandem duplicate 1)
- eif4ebp3l (eukaryotic translation initiation factor 4E binding protein 3, like)
- kdrl (kinase insert domain receptor like)
- ednraa (endothelin receptor type Aa)
- cxcl18b (chemokine (C-X-C motif) ligand 18b)
- entpd5a (ectonucleoside triphosphate diphosphohydrolase 5a)
- klf6a (KLF transcription factor 6a)
- asb11 (ankyrin repeat and SOCS box containing 11)
- smad1 (SMAD family member 1)
- sdc4 (syndecan 4)
- apela (apelin receptor early endogenous ligand)
- sox18 (SRY-box transcription factor 18)
- flt4 (fms related receptor tyrosine kinase 4)
- smo (smoothened, frizzled class receptor)
- tmem88a (transmembrane protein 88 a)
- ptges (prostaglandin E synthase)
- gadd45ab (growth arrest and DNA damage inducible alpha b)
- frem1b (Fras1 related extracellular matrix 1b)
- cldn5a (claudin 5a)
- inhbaa (inhibin subunit beta Aa)
- egfra (epidermal growth factor receptor a (erythroblastic leukemia viral (v-erb-b) oncogene homolog, avian))
- abcc6a (ATP binding cassette subfamily C member 6a)
- hspg2 (heparan sulfate proteoglycan 2)
- fosab (Fos proto-oncogene, AP-1 transcription factor subunit b)
- wt1a (WT1 transcription factor a)
- sox3 (SRY-box transcription factor 3)
- mmp2 (matrix metallopeptidase 2)
- creb3l2 (cAMP responsive element binding protein 3 like 2)
- fosl2 (FOS like 2, AP-1 transcription factor subunit)
- esama (endothelial cell adhesion molecule a)

Set: mesenchyme migration (GO:0090131)
